GO term: cyclic-GMP-AMP transmembrane transporter activity
Species: Rattus norvegicus
Database: Gene Ontology annotations
Description: Enables the transfer of cyclic-GMP-AMP from one side of a membrane to the other.
Identifier: GO:0140360
Parent terms: is a adenine nucleotide transmembrane transporter activity; is a guanine nucleotide transmembrane transporter activity; is a purine ribonucleotide transmembrane transporter activity
Aspect: molecular function
Evidence codes: IEA electronic annotation; ISO sequence orthology; ISS sequence or structural similarity

Genes annotated directly (3):
- Lrrc8a (leucine rich repeat containing 8 VRAC subunit A): enables, ISS; IEA; ISO
- Slc19a1 (solute carrier family 19 member 1): enables, ISO
- Slc46a2 (solute carrier family 46, member 2): enables, IEA; ISO

Shown not to apply (1):
- Slc19a1 : enables, ISO
